Organism: Mus musculus
Source: Mouse Genome Informatics, Mammalian Phenotype annotations of single-gene genotypes

Genes whose perturbation gives this phenotype (2):
- Mstn (myostatin): Mstn<tm1Sjl>/Mstn<tm1Sjl> PMID:11855847
- Zbed6 (zinc finger, BED type containing 6): Zbed6<tm1.2Sson>/Zbed6<tm1.2Sson> PMID:29440408

Further genes annotated to more specific terms (14):
Trdn 2310065F04Rik Mirc6 Tmem182 Trim55 Dmd Selenon Inhbb Hspg2 Tcf15 Inhba Pabpn1 Mir92b Sgcg

Phenotype: increased skeletal muscle size
greater than average dimensions of one or more of the muscles of the skeleton
Identifier: MP:0003398
Parent terms: is a increased skeletal muscle mass; is a abnormal skeletal muscle size
Child terms with annotated genes: skeletal muscle hyperplasia (1); skeletal muscle hypertrophy (10); increased skeletal muscle weight (7)
